DNAL1 (Homo sapiens): relations recorded in curated interaction databases

DNAL1 interacts with ALOX12B (BioGRID) [PMID 33961781]; HNF4A (BIND) [PMID 14988562]; LRRC40 (IntAct/BioGRID) [PMID 32296183]; MFHAS1 (BioGRID) [PMID 33961781]; RAP1GDS1 (IntAct/BioGRID) [PMID 28514442, 33961781]; RHOA (IntAct/BioGRID) [PMID 28514442, 33961781]; UBXN6 (BioGRID) [PMID 35831314].